Organism: Homo sapiens
Source: DGIdb

Targets (5):
- ADRB1 (adrenoceptor beta 1): inhibitor; ChEMBL, DTC, GuideToPharmacology, TEND, TTD, TdgClinicalTrial
- ADRB2 (adrenoceptor beta 2): inhibitor; ChEMBL, DTC, GuideToPharmacology, TEND, TdgClinicalTrial
- ADRB3 (adrenoceptor beta 3): inhibitor; GuideToPharmacology
- LPL (lipoprotein lipase): NCI
- SLCO1A2 (solute carrier organic anion transporter family member 1A2): PharmGKB

Compound: NADOLOL
